Gene list: Thyroid Gland Oncocytic Adenoma
Species: Homo sapiens
Database: Harmonizome dataset DisGeNET Gene-Disease Associations
Link: https://www.disgenet.org/browser/0/1/0/C1336750
Set type: disease
Association: gene-disease associations curated from genetic association studies
Measurement: genetic association by data aggregation from genome-wide association and other genetic association studies

Genes (11):
- CCDC6 (coiled-coil domain containing 6)
- KRT19 (keratin 19)
- F9 (coagulation factor IX)
- EZH1 (enhancer of zeste 1 polycomb repressive complex 2 subunit)
- TAS2R38 (taste 2 receptor member 38)
- PTCH1 (patched 1)
- CALCA (calcitonin related polypeptide alpha)
- CDC73 (cell division cycle 73)
- RET (ret proto-oncogene)
- NCAM1 (neural cell adhesion molecule 1)
- TERT (telomerase reverse transcriptase)
